Organism: Xenopus laevis
Source: Alliance of Genome Resources disease annotations
Evidence codes: IEA electronic annotation

Associated genes (9):
- cat.2.L (catalase, gene 2 L homeolog): marker via orthology, IEA based on CAT (Hsa)
- cat.2.S (catalase, gene 2 S homeolog): marker via orthology, IEA based on CAT (Hsa)
- cat.3.L (catalase, gene 3 L homeolog): marker via orthology, IEA based on CAT (Hsa)
- cat.3.S (catalase, gene 3 S homeolog): marker via orthology, IEA based on CAT (Hsa)
- cat.L (catalase, gene 1 L homeolog): marker via orthology, IEA based on CAT (Hsa)
- ctss.L (cathepsin S L homeolog): marker via orthology, IEA based on CTSS (Hsa)
- ctss.S (cathepsin S S homeolog): marker via orthology, IEA based on CTSS (Hsa)
- hnrnpk.L (heterogeneous nuclear ribonucleoprotein K L homeolog): implicated via orthology, IEA based on HNRNPK (Hsa)
- hnrnpk.S (heterogeneous nuclear ribonucleoprotein K S homeolog): implicated via orthology, IEA based on HNRNPK (Hsa)

Further genes annotated to more specific terms (3):
cenpc.L, fbn1.L, fbn1.S

Disease: Raynaud disease
A peripheral vascular disease that is characterized by bilateral Raynaud phenomenon, the abrupt onset of digital paleness or cyanosis in response to cold exposure or stress.
Identifier: DOID:10300
Synonyms: hereditary cold fingers; Raynaud's disease; Raynaud's syndrome; Raynaud phenomenon; Raynauds disease
Parent terms: is a peripheral vascular disease
Child terms with annotated genes: CREST syndrome (3)
